# positive regulation of cellular respiration

Organism: Rattus norvegicus
Source: Gene Ontology annotations
Aspect: biological process
Evidence codes: IEA electronic annotation; IMP mutant phenotype; ISO sequence orthology

Any process that activates or increases the frequency, rate or extent of cellular respiration.

Genes annotated directly (7):
- Il10rb (interleukin 10 receptor subunit beta): involved in, IEA; ISO
- Chchd4 (coiled-coil-helix-coiled-coil-helix domain containing 4): acts upstream of or within, ISO
- Ifnlr1 (interferon, lambda receptor 1): involved in, IEA; ISO
- Opn3 (opsin 3): involved in, IEA; ISO
- Cycs (cytochrome c, somatic): involved in, IMP PMID:21410437
- Myc (MYC proto-oncogene, bHLH transcription factor): involved in, IMP PMID:22842522
- Mfn2 (mitofusin 2): involved in, IMP PMID:25147362

Genes annotated directly: involved in, ISO (5):
- Slc35a4 (solute carrier family 35, member A4)
- Ifnar1 (interferon alpha and beta receptor subunit 1)
- Il4 (interleukin 4)
- Ifng (interferon gamma)
- Oas1a (2'-5' oligoadenylate synthetase 1A)

Further genes annotated to more specific terms (7):
- Iscu (iron-sulfur cluster assembly enzyme)
- Myog (myogenin)
- Nupr1 (nuclear protein 1, transcriptional regulator)
- Park7 (Parkinsonism associated deglycase)
- Pink1 (PTEN induced kinase 1)
- Sirt3 (sirtuin 3)
- Vcp (valosin-containing protein)

Identifier: GO:1901857
Synonyms: activation of oxidative metabolic process; activation of oxidative metabolism; positive regulation of oxidative metabolic process; positive regulation of oxidative metabolism; up regulation of cellular respiration; up regulation of oxidative metabolic process
Parent terms: is a positive regulation of metabolic process; is a regulation of cellular respiration
Regulates: positively regulates cellular respiration
Child terms with annotated genes: positive regulation of mitochondrial electron transport, NADH to ubiquinone (3); positive regulation of oxidative phosphorylation (5)
